# large ribosomal subunit

Organism: Nakaseomyces glabratus CBS 138
Source: Gene Ontology annotations
Aspect: cellular component
Evidence codes: IEA electronic annotation

The larger of the two subunits of a ribosome. Two sites on the ribosomal large subunit are involved in translation, namely the aminoacyl site (A site) and peptidyl site (P site).

Genes annotated directly: part of, IEA (11):
CAGL0B01815g, CAGL0G01078g, CAGL0G06776g, CAGL0H08976g, CAGL0I02706g, CAGL0I03036g, CAGL0J11198g, CAGL0M08118g, CAGL0M08338g, RML2, RPL16A

Further genes annotated to more specific terms (2):
LSU, CAGL0A03278g

Identifier: GO:0015934
Synonyms: ribosomal large subunit
Parent terms: is a ribosomal subunit
Child terms with annotated genes: organellar large ribosomal subunit (1); cytosolic large ribosomal subunit (1)
